Organism: Homo sapiens
Source: ChEA3 tissue library, upper GI
Content: genes co-expressed with the factor in samples of this tissue

Co-expressed genes (300):
CRYBB3, FCRL1, FAM153A, PRSS54, RPS10P20, RP11-241F15.10, POTEB3, CFAP144P1, RP11-420H19.3, AC012671.2, RPS20P24, RP11-404O13.4, PPIAL4A, PLCH1, RP11-306I1.1, SLC25A16, RP3-347M6.1, ZSCAN18, BTG3P1, FAM238B, KHDC1L, RPS4XP23, ZNF19, UNC5C, C19orf25,
ENAM, CCDC200, SPMIP4, AL136097.1, TBR1, FAM120B, CERT1, TNFRSF25, ACTR6, ELF2, EID2, RPL18AP3, IVD, TMEM161A, CACNA2D3, RTCA, WSB1, THAP1, PRAMEF14, MCPH1, C16orf86, SRGAP3, DGCR6, KIAA0319L, AC010677.5,
LRRC37A7P, DALRD3, POU2AF2, CTB-2L9.1, AP3B2, RP3-455J7.3, ZPLD1, LRRC37A12P, C1QTNF8, AC017078.1, BDH1, VN1R31P, PINLYP, RP11-57C19.6, SLCO1B7, AP000275.65, TNNT3, CAPN12, RPL7P17, FOXH1, CYP51A1P2, WNT5B, AC011380.8, TECPR2, SNRNP35,
AC068522.4, ARHGAP30, RPL17P45, TMEM89, GLUD1P2, LINC02898, MNX1, TMEM200C, IGSF9, TMCC1, RP11-44F14.1, TPRX1, FGFR3, CELA2A, ATP6AP1, RP11-357G3.2, SLC35E2B, RENBP, FCF1P7, CASKIN1, MYPN, ZNF841, MOG, BCORL1, WDR37,
ZNF441, PCDHGB9P, RP11-560I19.2, PFN1P8, MYO19, GAPT, GRIP1, NPFFR2, RP11-615I16.1, FER1L5, ZNF780B, CHKB, AC108059.1, RPL26P30, RP11-667F9.1, DELEC1, IGHV3-73, CCT6B, SYT6, FAM220A, ILDR1, ITK, RP11-401E5.2, GRIA1, POTEH,
CYP11A1, SLC36A2, AC018463.5, SSX2, RPL7P3, NFKBID, ALG14, DYNLT4, FAM106A, RP11-468E2.4, TRIM72, HES2, GALNT16, POLE4, AC018892.9, FAM185BP, RBM28, GALNT8, POLR3G, MCF2, SLC12A1, IGF2, HINFP, RP1-130L23.1, SPATA6L,
AC090154.1, SLC38A11, ARHGAP24, FGF9, CALHM3, YTHDF2, MKRN9P, GORAB, ANAPC4, ABHD18, TRIM71, KBTBD3, MTCO3P21, NAGK, BMP8A, CDKL1, C10orf53, TSC22D2, TRIM33, TMEM132E, FAM221A, LINC02210, NME7, PPP1R36, PROP1,
PACRG, IYD, CTD-2014B16.2, RPL38, CKB, VWC2L, ADAMTS2, ZNF440, DSCR8, TMC2, AC093107.7, NMNAT2, TP53RK, GPC2, FBXO42, NUDT16, CCDC163, C2orf92, HERPUD2, RPS23P10, RP4-604A21.1, KIAA0825, ZCRB1, MSL1, RPL28,
SHTN1, WTIP, NUP42, TMED8, TAC4, RP11-215P8.1, NRAP, SPICE1, CATSPER2P1, POFUT4, RP11-371A22.1, IMPG2, TIGD6, AGBL5, RP11-687F6.4, TEKT3, C2orf81, TCF24, ZNF224, ZDHHC1, TRPV4, C20orf96, WAC, NUP58, RP1L1,
ONECUT1, FUOM, BACC1, CBR4, TOP6BL, KCNK6, NUDT7, ZNF551, RNF214, FMN2, GLRA3, PNLIPRP1, RP11-872D17.8, PGBD5, ST8SIA1, FBXO44, BST1, CIMIP5, TFAP2B, UPK3BL1, SHCBP1L, C1orf87, JRKL, APRT, RP11-619A10.1,
SEPTIN14P19, THBS3, CD300E, PLEKHG1, PIGBOS1, LYRM7, PLPP2, ZNF774, SLC4A8, BORA, C11orf98, SLC30A9, ADM2, VPS35L, IKZF4, NDUFAF5, ACTMAP, RPP40, PMS2, LAMTOR2, ELF5, MKKS, VTI1A, GLMN, ID4,
ELMOD3, DNAJC19, FEM1C, C2CD2L, IGF2BP1, CIDECP1, LRRC37A9P, PYGM, ARL3, CMAS, MARCHF9, PEX5L, AP000568.2, NAA80, EVL, TRAPPC3L, CFAP74, RP11-599B13.6, AC016727.3, DEGS2, DCAF8L2, CLEC7A, RP11-248J23.5, ORC4, POTEI

Transcription factor: ZNF320 (zinc finger protein 320)
